Organism: Rattus norvegicus
Source: miRDB v6.0
Method: targets predicted by MirTarget, scored from 50 to 100; a score above 80 is most likely real

Predicted targets, score 80 to 90 (17):
- Acsm2 (acyl-CoA synthetase medium-chain family member 2)
- Alpi (alkaline phosphatase, intestinal)
- Csdc2 (cold shock domain containing C2)
- Dnajb1 (DnaJ heat shock protein family (Hsp40) member B1)
- Fzd8 (frizzled class receptor 8)
- Grk2 (G protein-coupled receptor kinase 2)
- Itgal (integrin subunit alpha L)
- Lrch1 (leucine rich repeats and calponin homology domain containing 1)
- Majin (membrane anchored junction protein)
- Mknk2 (MAPK interacting serine/threonine kinase 2)
- Msantd4 (Myb/SANT DNA binding domain containing 4 with coiled-coils)
- Pcyt2 (phosphate cytidylyltransferase 2, ethanolamine)
- Plvap (plasmalemma vesicle associated protein)
- Ppm1f (protein phosphatase, Mg2+/Mn2+ dependent, 1F)
- Sorcs3 (sortilin-related VPS10 domain containing receptor 3)
- Xpnpep2 (X-prolyl aminopeptidase 2)
- Zfhx2 (zinc finger homeobox 2)

Predicted targets, score 90 to 100 (6):
- Pom121l2 (POM121 transmembrane nucleoporin-like 2)
- Gpr158 (G protein-coupled receptor 158)
- Ccar2 (cell cycle and apoptosis regulator 2)
- Nav2 (neuron navigator 2)
- Tubb4a (tubulin, beta 4A class IVa)
- Tmem119 (transmembrane protein 119)

Transcript models since retired from RefSeq, score 80 or more (1):
NM_053484

microRNA: rno-miR-342-5p
